Organism: Macaca mulatta
Source: Gene Ontology annotations
Aspect: molecular function
Evidence codes: IEA electronic annotation

Genes annotated directly: enables, IEA (6):
GAA, GANAB, GANC, MGAM, MGAM2, SI

GO term: glucan 1,4-alpha-glucosidase activity
Catalysis of the hydrolysis of terminal (1->4)-linked alpha-D-glucose residues successively from non-reducing ends of the chains with release of beta-D-glucose.
Identifier: GO:0004339
Synonyms: glucoamylase activity
Parent terms: is a alpha-glucosidase activity
